Organism: Homo sapiens
Source: CellMarker 2.0
Tissue: Blood
Condition: normal

Marker genes (3):
- CD19 (CD19 molecule): experiment (PMID 25015272)
- CD24 (CD24 molecule): experiment (PMID 25015272)
- CD38 (CD38 molecule): experiment (PMID 25015272)

Cell type: Immature transitional B cell, Blood
Cell Ontology: CL:0000818
Papers: Purification and immunophenotypic characterization of human B cells with regulatory functions. Methods in molecular biology (Clifton, N.J.) 2014 (PMID 25015272)
